Phenotype: decreased cytosolic small ribosomal subunit level
Species: Schizosaccharomyces pombe
Database: PomBase single-locus phenotype annotations
Description: A physical cellular phenotype observed in the vegetative growth phase of the life cycle in which cells contain fewer free small ribosomal subunits in the cytosol than normal.
Identifier: FYPO:0003695
Synonyms: cytosolic small ribosomal subunit present at decreased level; decreased 40S ribosomal subunit level; decreased cytosolic small ribosomal subunit level during vegetative growth; reduced cytosolic small ribosomal subunit level
Parent terms: is a altered level of macromolecular complex during vegetative growth; is a abnormal cellular physical quality phenotype during vegetative growth

Genes whose perturbation gives this phenotype (1):
- gar2 (nucleolin): gar2::ura4+ (disruption, Other) PMID:7596817
